Gene list: plasma membrane fusion (GO:0045026)
Species: Danio rerio
Database: FishEnrichr library GO Biological Process GeneRIF Predicted zscore
Set type: genes predicted for the term from their co-expression with genes already linked to it

Genes (84):
- esama (endothelial cell adhesion molecule a)
- gata4 (GATA binding protein 4)
- kdr (kinase insert domain receptor (a type III receptor tyrosine kinase))
- sfrp5 (secreted frizzled-related protein 5)
- cav1 (caveolin 1)
- eng (endoglin)
- amotl2a (angiomotin like 2a)
- ccdc80 (coiled-coil domain containing 80)
- robo4 (roundabout, axon guidance receptor, homolog 4 (Drosophila))
- cad (carbamoyl-phosphate synthetase 2, aspartate transcarbamylase, and dihydroorotase)
- met (MET proto-oncogene, receptor tyrosine kinase)
- adgra2 (adhesion G protein-coupled receptor A2)
- macf1a (microtubule actin crosslinking factor 1a)
- ldb2a (LIM domain binding 2a)
- lama1 (laminin subunit alpha 1)
- pard6gb (par-6 family cell polarity regulator gamma b)
- rhoua (ras homolog family member Ua)
- fbn3 (fibrillin 3)
- wwtr1 (WW domain containing transcription regulator 1)
- erg (ETS transcription factor ERG)
- prdm5 (PR domain containing 5)
- piezo1 (piezo type mechanosensitive ion channel component 1 (Er blood group))
- flt1 (fms related receptor tyrosine kinase 1)
- tmem88a (transmembrane protein 88 a)
- tcf3a (transcription factor 3a)
- notch1b (notch receptor 1b)
- quob (quattro b)
- sox7 (SRY-box transcription factor 7)
- dysf (dysferlin, limb girdle muscular dystrophy 2B (autosomal recessive))
- cdh5 (cadherin 5)
- kank3 (KN motif and ankyrin repeat domains 3)
- ephb4a (eph receptor B4a)
- myo1cb (myosin Ic, paralog b)
- ednraa (endothelin receptor type Aa)
- lrp5 (low density lipoprotein receptor-related protein 5)
- gna12a (G protein subunit alpha 12a)
- mmp11b (matrix metallopeptidase 11b)
- bmp10 (bone morphogenetic protein 10)
- jam3b (junctional adhesion molecule 3b)
- fermt2 (FERM domain containing kindlin 2)
- tie1 (tyrosine kinase with immunoglobulin-like and EGF-like domains 1)
- efemp2a (EGF-like fibulin extracellular matrix protein 2a)
- lamb1a (laminin subunit beta 1a)
- pthlha (parathyroid hormone-like hormone a)
- kat6a (lysine acetyltransferase 6A)
- frem1b (Fras1 related extracellular matrix 1b)
- tgfb1a (transforming growth factor, beta 1a)
- net1 (neuroepithelial cell transforming 1)
- hoxb1a (homeobox B1a)
- mcamb (melanoma cell adhesion molecule b)
- gli2b (GLI family zinc finger 2b)
- cldn5a (claudin 5a)
- jag2b (jagged canonical Notch ligand 2b)
- egfl7 (EGF like domain multiple 7)
- wls (Wnt ligand secretion mediator)
- mmp15b (matrix metallopeptidase 15b)
- wnt5b (wingless-type MMTV integration site family, member 5b)
- tbx20 (T-box transcription factor 20)
- hmcn2 (hemicentin 2)
- etsrp (ETS1-related protein)
- hspg2 (heparan sulfate proteoglycan 2)
- epas1b (endothelial PAS domain protein 1b)
- dll4 (delta like canonical Notch ligand 4)
- trpv4 (transient receptor potential cation channel, subfamily V, member 4)
- dusp6 (dual specificity phosphatase 6)
- tll1 (tolloid-like 1)
- vclb (vinculin b)
- stab2 (stabilin 2)
- igf2bp1 (insulin like growth factor 2 mRNA binding protein 1)
- il6st (interleukin 6 cytokine family signal transduce)
- wnt2 (wingless-type MMTV integration site family member 2)
- heg1 (heart development protein with EGF like domains 1)
- tjp1a (tight junction protein 1a)
- yap1 (Yes1 associated transcriptional regulator)
- flt4 (fms related receptor tyrosine kinase 4)
- klf2b (KLF transcription factor 2b)
- rock2a (rho-associated, coiled-coil containing protein kinase 2a)
- kdrl (kinase insert domain receptor like)
- myh10 (myosin, heavy chain 10, non-muscle)
- erbb2 (erb-b2 receptor tyrosine kinase 2)
- csrp1a (cysteine and glycine rich protein 1a)
- efnb2b (ephrin B2b)
- sox18 (SRY-box transcription factor 18)
- kdm6ba (lysine demethylase 6Ba)
